Eleginops maclovinus: curated Gene Ontology annotations
Source: UniProt-GOA
Evidence codes: ISS sequence or structural similarity

L-lactate dehydrogenase (NAD+) activity (molecular function, GO:0004459)
- ldha (L-lactate dehydrogenase A chain): enables, ISS
